Organism: Homo sapiens
Source: GeneSigDB
Tissue: Lung
Study organism: Human
Platform: miRNA Array
Source paper: PMID 20068076, SuppTable11b1

Genes (35):
- MIR103A1 (microRNA 103a-1)
- MIR106A (microRNA 106a)
- MIR107 (microRNA 107)
- MIR130A (microRNA 130a)
- MIR134 (microRNA 134)
- MIR146A (microRNA 146a)
- MIR16-1 (microRNA 16-1)
- MIR17 (microRNA 17)
- MIR18A (microRNA 18a)
- MIR191 (microRNA 191)
- MIR195 (microRNA 195)
- MIR20B (microRNA 20b)
- MIR215 (microRNA 215)
- MIR25 (microRNA 25)
- MIR26B (microRNA 26b)
- MIR29B1 (microRNA 29b-1)
- MIR302C (microRNA 302c)
- MIR34A (microRNA 34a)
- MIR34C (microRNA 34c)
- MIR491 (microRNA 491)
- MIR502 (microRNA 502)
- MIR513A1 (microRNA 513a-1)
- MIR557 (microRNA 557)
- MIR564 (microRNA 564)
- MIR574 (microRNA 574)
- MIR638 (microRNA 638)
- MIR658 (microRNA 658)
- MIR663A (microRNA 663a)
- MIR92B (microRNA 92b)
- MIR93 (microRNA 93)
- MIRLET7A1 (microRNA let-7a-1)
- MIRLET7D (microRNA let-7d)
- MIRLET7E (microRNA let-7e)
- MIRLET7G (microRNA let-7g)
- MIRLET7I (microRNA let-7i)

Signature: Lung_Landi10_36genes
SuppTable 11b: MicroRNAs associated with mortality risk for early stage squamous cell carcinoma in male smokers
